TCP11L2 (Homo sapiens): relations recorded in MSigDB transcription factor motif sets

TCP11L2 has its expression controlled by ALX1; ETS2; FOXC1; FOXF2; FOXJ1; FOXO4; GATA6; MAZ; MECOM; POU2F1; SRY; TCF3; TRAF4.